# GLIOMA

Organism: Homo sapiens
Source: Enrichr library GWAS Catalog 2025
Set type: genes mapped to variants associated with a trait
Resource: https://www.ebi.ac.uk/gwas

Genes (24):
STK38L, PHLDB1, RHBDF1, TP53, IDH1, CDKN2A, POLR3B, RAVER2, TERT, CDKN2B, LMF1, ETFA, STN1, SLC16A8, TNFRSF6B, CYP4F12, AKAP6, HEATR3, EGFR, GRIA4, MDM4, MYC, RAB27A, RTEL1
